Transcription factor: DLX1 (distal-less homeobox 1)
Species: Homo sapiens
Database: ChEA3 tissue library, lung
Content: genes co-expressed with the factor in samples of this tissue

Co-expressed genes (300):
SEZ6L, MAGEC1, DDC, RP3-422G23.4, KCNK16, SCGN, SYT4, CLVS2, VN1R11P, CAMK2N2, ZIC3, DUSP26, TAGLN3, UGT2A2, GCK, KCNMB2, DTX1, VENTXP5, DLX2, RNF182, ST8SIA5, NDUFS5, CT47A1, AKIRIN1, TMEM207,
AKAIN1, SLC35D3, LHX2, NXPH1, INA, ADCY1, MAPK4, GHRH, PEX5L, LINGO2, NOL4, MAGEB1, ASCL1, ST8SIA3, ADCYAP1, RIPPLY2, VCX2, RP11-497H16.8, USP41P, ELAVL4, RP11-655G22.2, STMN3, RP11-385J1.3, TRIM9, RP11-618I10.1,
PPAT, KLHL1, KCNA1, RP11-718L23.1, RET, HOXD11, KRT71, MAGEC2, TMEM179, RETNLB, RP11-419C19.1, UCHL1, SH3GL2, SGTA, TRBV23OR9-2, CTD-2134P3.2, TGIF2LX, ST18, B4GALNT1, MAP6D1, TRIM36, SYT1, TSPEAR, XPO5, SRSF1P1,
TYMS, C2CD4C, NKX2-2, SYN2, PKIB, FANCG, GSX2, POU3F2, DLX5, TRIT1, PAICS, ADAM22, TMEM74, MARCHF11, SULT4A1, CCKBR, KCNH3, LIG1, SV2B, LGALS14, KCNH5, VWA5B2, BARX1, CDK8, GSTM3P1,
CRMP1, NKAIN2, MSH2, ACTL6B, SLC13A3, TPX2, AMBN, CLSTN2, ZIC2, RBFOX1, KIF5C, PRL, HOXD13, CATSPERQ, HOXD9, EMX1, TIMELESS, BMP8B, SEPTIN3, UGT2A1, SNAI1P1, FGF21, FANCA, CDKN2C, SSX2,
STXBP5L, NFYAP1, INSM1, MYO3A, IGFBPL1, EZH2, BHLHE22, RMI2, ESPL1, DNAJC6, KLHL14, SEC11C, SNAP25, PIANP, KCNG3, HOXB8, CACNA2D1, SCG3, BRME1, PLK1, BMP8A, BUB1, TMEM121B, RRM2, MELK,
TENM3, HOXD10, POLR2B, MAPT, RPRM, NCAPD3, SLC45A2, CDCA3, NCAPH, MCM10, PKD2L1, CDK5R1, C1QL3, MAP1B, HOXA11, HMSD, RFC3, POLE, TROAP, KCNH8, FBXO5, RAD54L, BECN2, WDR62, DDX11,
CDCA8, FXR1, RPRD1A, RP11-22C8.1, SEH1L, CHGA, ATP6V0CP2, ROBO1, CS, MCM7, KIFC1, GRIA2, CTPS1, PPP1R2P10, ADD2, MCM3, UNG, INSM2, RFC5, POLR2D, CSTF3, SCML2, SYN1, HEPACAM2, GPRC5B,
RP11-22B23.1, RAD51AP1, MARS1, FRMPD4, EXTL3, NUF2, STMN2, SLC25A13, TUBB, SOWAHA, CDC45, NCAPG2, MAGEC3, PPM1E, AFG3L2, KIF5A, BUB1B, EXO1, RP13-77O11.8, SSX15P, GRIP1, INPPL1, HOXA10, ASF1B, NLGN1,
SCGB1D2, GDAP1, GBX2, DNMT1, ADGRL1, TEDC2, SSX1, POLA1, MSH6, RP11-408E5.4, DNAJC11, DTL, NOP2, CDCA2, PODXL2, FSD1, UBE2QL1, GPRIN1, QSOX2, BRSK1, AC004381.6, POLR1B, SUV39H2, TTBK1, DLL3,
HNRNPAB, MAST1, INCENP, SYP, CCT4, CDC25A, CKAP2, FOXN4, ARHGAP33, CCP110, UBE2T, HJURP, ZKSCAN2, CENPO, FZD9, DTNA, FGFBP3, KIF4A, GTSE1, TXNL4A, TNPO2, PRDM13, UBE2S, ATP5F1B, SMC1A,
HOXD3, COCH, PPFIA2, DEPDC1B, GLYATL3, CIP2A, RRAGC, SMPD4, PPP5C, RACGAP1, PDCD11, DLGAP5, CSE1L, SMARCD1, TRIM28, TWNK, CBX5, ATAD2, SLC10A4, CXXC1, SLCO5A1, HROB, KPNA2, TOPBP1, SIGMAR1
